glucosaminyl-phosphatidylinositol O-acyltransferase activity
Gallus gallus, Gene Ontology annotations

Catalysis of the reaction: 6-(alpha-D-glucosaminyl)-1-(1,2-diacyl-sn-glycero-3-phospho)-1D-myo-inositol + fatty acyl-CoA = 2-acyl-6-(alpha-D-glucosaminyl)-1-(1,2-diacyl-sn-glycero-3-phospho)-1D-myo-inositol + CoA.

Identifier: GO:0032216
Synonyms: glucosaminyl-phosphotidylinositol O-acyltransferase activity
Parent terms: is a acyltransferase activity, transferring groups other than amino-acyl groups
Aspect: molecular function
Evidence codes: IBA biological aspect of ancestor

Genes annotated directly (1):
- PIGW (phosphatidylinositol glycan anchor biosynthesis class W): enables, IBA
